microRNA set: KRI1
Species: Homo sapiens
Database: miEAA, NPInter mature

microRNAs (19):
hsa-miR-1182 hsa-miR-1183 hsa-miR-1207-3p hsa-miR-1275 hsa-miR-1305 hsa-miR-181b-3p hsa-miR-193a-3p hsa-miR-20b-3p hsa-miR-2278 hsa-miR-2861 hsa-miR-345-5p hsa-miR-431-3p hsa-miR-507 hsa-miR-557 hsa-miR-590-3p hsa-miR-617 hsa-miR-625-3p hsa-miR-744-3p hsa-miR-767-3p
